positive regulation of protein localization to synapse
Homo sapiens, miEAA, miRPathDB GO Biological process mature

microRNAs (1):
hsa-miR-378a-3p
